response to cytokine (GO:0034097)
Danio rerio, FishEnrichr library GO Biological Process 2018

Set type: genes annotated to a Gene Ontology biological process

Genes (15):
jund, timp2b, rel, foxh1, mapkapk2b, mapkapk2a, jun, timp2a, rela, june, timp4, junba, junbb, relb, mapkapk3
